MYOG (myogenin) (part 2 of 4)
Homo sapiens, GTRD 20.06

Method: at least one ChIP-seq meta-cluster of the factor in the promoter, -1000 to +100 bp from the transcription start site

Bound genes, continued:
SAXO1 MIR3120 TPI1P2 RPL17-C18orf32 SLC7A6OS AC068888.2 EFNA5 TNPO3 LINC01445 AC104506.1 NOSIP KRT18 GID4 SPAG4 RPL35AP26 COL16A1 ANKRD13C-DT PCBP2 PDK4 DNAJC11 RNU6-25P DIAPH1 NRP1 ZNF843 AKAP7
AL390778.2 AC018638.7 IMMT PCDH9-AS2 PPP2R5B RPL36A ST6GALNAC6 ARHGAP44 ENSG00000256594 ENSG00000269516 THRA ENSG00000223890 CHRNB1 PCGF3-AS2 PHAF1 EXOSC3 S100PBP SNORD15A MIDEAS TDRKH-AS1 CDK14 ENSG00000219149 LINC02908 NEK10 TRG-AS1
RINT1 CHRD MTIF2 NRIP2 LINC03065 HSPA4L KCNH7-AS1 ABI3BP PDLIM2 POLQ DMTF1-AS1 NDUFV3 SNRPF-DT RAB43 WDR83 MAMSTR RNU6-270P ENSG00000274716 ABCA1 ENSG00000266794 AL592494.2 ENSG00000265031 ENSG00000275161 EVA1A AC012291.2
RABGAP1L ENSG00000254732 PCBD2 ENSG00000200966 ENSG00000274864 MIR181A2HG TRGV3 FAR2-AS1 KBTBD6-DT TAS2R6P AL157414.2 AC008115.3 ENSG00000227508 ENSG00000251675 MT-TS1 B4GALT5 BTNL12P RBM18 AKIP1 AMD1 AC011507.1 METAP1D FAM222B ENSG00000259630 SORBS1
RNU4-60P MIR3165 ENSG00000249014 IWS1 RN7SL717P DHX34 ENSG00000277486 ENSG00000233643 BAZ2B-AS1 SGK3 MYL4 MRAS ABHD11 B3GLCT PSMD13 AC096577.1 ENSG00000230438 ATP6V1G1 LOC124907913 RMDN3 ENSG00000215878 MT-TV PPIL3 ENSG00000278382 PCDHGA6
TATDN3 TCEAL8 MTF2 LOC100419515 SPART PPAN ADCY9 RPL34 RNF38 DCAF11 ZNF697 DNAJB6P8 MIR3150BHG LRP1 RPL36AP46 SET EFNA1 GSG1 AEBP1 EMC9 NCBP2-AS1 ABLIM2 TMEM51 MMRN1 PXDN
FAP ENSG00000257668 ENPP7P7 ERCC2 LIMK1 ENSG00000262539 RN7SL108P OPRL1 COQ8B TRBV24OR9-2 LINC01506 AIRN RALGAPB CFAP65-AS1 LINC02932 RPS24P4 LRIF1 AC009063.1 LOC102723834 CDR2 LPIN3 ENSG00000280040 AC099681.3 7SK SNORD105
AC067817.2 GLT8D2 PPP4R3B-DT RNU6ATAC2P ENSG00000272081 MIS18BP1 ENSG00000258957 LOC105371129 ZNF572 FRMD3 SEMA6A ATP6V1F LINC02980 PDGFC ENSG00000258917 THOC1 FBXW11 EMBP1 MUC20 RN7SL375P TYW1 COL17A1 ENSG00000231335 MSLNL ENSG00000237279
UTP6 WDR5B RPS17P16 PDZPH1P RAB31 SMARCE1 AC005323.1 SLC22A8 CPB1 GEMIN6 ZNF251 ENSG00000258737 ENSG00000230551 LOC124901861 CHL1-AS1 CSF1 LDB2 ANKRD52 RHOBTB2-AS1 UNC80 ENSG00000237877 RTN1 AL589935.1 HYAL3 GPX1
ATG5 SPAG9 BCL2L14 MYO1H GALK2 SC5D IFRD1 SLC16A1P1 SULT1B1 ENSG00000163156 LIPH RRS1-DT MELK H2AZ2 PDE4DIPP6 FOXP2 CDC42BPA NOP2 ENSG00000249290 BAZ2A LIX1L-AS1 KDM8 SIRAL1 FOXD1 ENSG00000164616
MTBP ENSG00000214890 DSEL TRGV2 SEPTIN7 PLEKHO1 PRELID3B AC068254.1 MSS51 PMVK EBF1 AC027514.1 FAM131C RBBP8 DISP1 AP005120.1 PCYOX1L FP325332.1 ITPR1 STRN4 RN7SL600P PRMT5 TASOR2 ACTN1 ENSG00000259500
PCK1 FAM193A TRAF7 ZDHHC1P1 MNAT1 FAR1 AC013472.2 FGD6 LOC100996660 ENSG00000251635 ENSG00000219758 NFE2L1-DT FREM2 ENSG00000274328 DRG2 U2AF1L4 RGS9 SORCS1 AC064801.1 GBP2 C6orf62 METTL4 RGL2 KIF13B HM13
NUDT1 JAK1 CEP135 GPRIN3 ENSG00000267456 CCDC121 ENSG00000259685 AL136359.1 AQP6 ENSG00000228711 AGBL3 EXT1 DHRS11 DYM-AS1 PC TMEM25 SNORA13 KLK10 ENSG00000280138 AP005202.1 MTMR4 ENSG00000230515 SLC30A6 CDC45 ZNHIT1
AC004870.4 CEPT1 TMEM222 TMEM200C RABGGTA CTNNA1 AC025370.1 HGF SOX12 DIXDC1 LINC02192 NPPB MIR545 ZSCAN26 ZMAT5 AL121928.1 PHIP MFAP5 ELP4 ERLIN1 TK1 SNORD43 EP300 ENSG00000233951 PPP2R3C
DCTN4 SPATA4 BNIP3P9 REG1B ENSG00000213999 SRPK1 SERPINE2 MIR191 SS18L1 COX16 MRPS9-AS1 EEF1A1P3 AC023302.1 RPLP0P12 PEX13 AC135371.1 AC007029.1 CHODL ENSG00000256494 ZFYVE9 KRT7 MTCO3P2 LOC107985126 DRD2 EPHA4
TMEM242 ENSG00000276205 AL136460.1 KIAA1328 SERTM1 TRO SYNGAP1 NRDC PSMC3 MKI67 BICRA HBP1 AC007216.2 ATP5MK ENSG00000224059 ENSG00000240404 ZNF875 CKMT2 TM4SF4 SHMT2 ST6GAL1 ENSG00000269646 COPS8 ENSG00000261326 MTMR14
UNC13B TTC41P PELO-AS1 OSGIN2 IFI27L1 PTPN21 RNA5SP339 WDFY3-AS2 LOC101927269 DKK2 ZNF892 PITHD1 NUDCD3 CSPG4P13 LOC100506869 NCKAP1 ACADS FHIP2A PCDH12 CD63-AS1 CSMD2-AS1 ARHGDIG HGH1 MACF1 PHYHD1
FCGR2A SNORA17B CEBPB-AS1 POFUT1 C19orf81 ENSG00000144785 ENSG00000248949 TGFBR1 ENSG00000267691 RPL9P18 ENSG00000280426 ST6GALNAC4P1 PIGX LOC124904812 ERLIN2 CYBC1 CNEP1R1 KLHL24 KCTD12 FKBP1B GFRA1 SF3B3 HRH4 IQCH LINC02449
TLK2 LTC4S ENSG00000279815 CELA2A IGF2BP1 SPATS2 SLC35A1 FRS2 TNNI1 ENSG00000261067 AC002059.1 GSS ENSG00000283445 HAPLN2 DICER1 ZNF710 HSPA5 HSD17B11 ACVRL1 CCDC86 ENSG00000275674 HECW2 ODC1 DHRS7 DTHD1
CCL5-AS1 ENSG00000228211 ECHDC2 ZNF641 MT-TG MOB3A ZNF511 PARP9 ARHGEF28 GPR161 ENSG00000228044 ENSG00000213117 GUCD1 CDK5RAP3P1 LINC01091 DLGAP5 ENSG00000266441 CYB5R5 ENSG00000254680 ENSG00000267059 TICRR ENSG00000231770 LCOR LINC01109 LOC101927018
VEZT TNS2-AS1 ENSG00000232750 C5orf63 AL596202.1 TNRC6B FOSL2 C10orf95-AS1 ADGRB2 C10orf71 LINC01602 PSME4 AC010163.1 ENSG00000234388 ENSG00000275406 MARS2 UBFD1 LINC02724 EHMT1 TUBA1B AL023881.1 TAF15 RPS8P1 DAB2IP ARHGAP22
POM121 ENSG00000264311 RFWD3 AL157392.4 THAP8 ENSG00000279567 AC012065.3 DCTN1 CFAP206 KBTBD11-OT1 PAPSS2 NRXN3 PCGF2 POLM FKRP CNTN5 SASS6 ENSG00000231648 LOC101929460 BSDC1 MIR5702 MED26 COPG2 ENSG00000272162 BLCAP
WFDC11 SKIC2 DYRK1B YPEL5 AC051619.6 LINC00507 RPL17P30 NRG1 RNU4-63P AC022035.1 COPS7B ELP1 SMIM14-DT CDC42 VSNL1 ENSG00000229241 LINC01425 FRMD4A VPS37B ACBD5 MYL6 FAM131B FZD3 ELAC2 CYB5B
CD63 BDKRB1 ENSG00000253330 ENSG00000268754 LIG3 IGFBP6 ENSG00000258881 RBM10 WDR27 BCL9L ENSG00000224027 SGPP2 TFAM GBP1 AL512625.2 ACSL4 DTNA TCP1 TRUB2 MIR99AHG NAA11 CLASP1 SEC61G-DT ENSG00000230124 TSHZ3
AP006621.4 ZRANB1 RNA5SP135 BLOC1S4 AC127029.2 SELENOW LOC101928855 DEPDC1B FAM107A MT-TD MPP7 PIH1D1 POLR3K ZNF460 RPL22P3 FER1L4 AC112198.3 COL1A2 ITCH ACTB ENSG00000229462 ENSG00000237054 LOC105370169 TOE1 ERC2
AC104461.1 AL031722.1 LRRC26 FGD4 CWC25 SLC25A34 RAD1 LINC02181 KIF1A KLK2 ENSG00000224149 AFF1 RBMS3-AS3 ARIH1 CD6 EMSY MRPL37 ENSG00000259109 ENSG00000280064 PCED1B ENPP7P8 PROSER3 ENSG00000269588 SNORD13D ENSG00000278324
CCHCR1 PHOSPHO2 RHOBTB1 LINC01353 LINC01569 SEL1L2 OR7E8P CCNB2P1 METTL25 MYD88 DIP2A-IT1 MOB4 KATNIP AC015802.4 ZMAT3 POLR2K CROCC FOXA1 SHPRH TP53TG5 CHST15 SMARCD3 DRICH1 RNA5SP477 TRAPPC13
C9 DVL3 TRBV7-7 METTL5P3 BCHE C22orf46P PPP4R4 ENSG00000260235 SLTM RN7SL697P PRSS12 LINC02139 ANKUB1 AGBL4 UBR1 REG4 AC005863.1 NDUFB2 MIR509-3 SSR4 SRI RNU6-452P GRHL3 GALNT18-AS1 INHBE
RPPH1 ENSG00000233632 AC058791.1 KRABD2 SRC TTN MYCBP ENSG00000253234 TBC1D20 SNORA70 PPIAP10 ZEB2 CHD6 IGHV3-66 MYOM3 ENSG00000251137 IMPA2 NDUFAF3 PAK1IP1 SMCHD1 GPR199P ENSG00000230703 SNX8 FAM193B CREB3L3
RNU2-16P ENSG00000282897 AC010761.2 RBM3 MAP4K3 USP7-AS1 DNAAF8 SLC9A7 CYBRD1 ENSG00000269549 SLC12A8 TMC6 ASB10 UBXN6 ZCCHC8 CCDC163 URB1 TYW3 TTC9-DT AC023669.1 LOC124904546 PPP1R8 ENSG00000231207 BBS4 SLC35G2
POLR1G LMO2 GSTA4 NME1 GTF3C3 LINC00926 PDE4D-AS1 ST18 AL162595.2 SEMG1 PRR23B ZFP28 ENSG00000215452 MAVS EGFR BRAP LINC02075 NUP205 HOXC6 TH DNAJB2 BTN2A1 INTS11 PIPOX SFRP2
TUBG2 CHN1 TPM4 CPM AC073842.1 GIN1 ENSG00000251001 FST SLF2 ETFDH EML2 HRC RPL37AP4 LINC02997 AC064836.3 PALM ZER1 MAPK1 METTL27 GTF2B NT5C3A ENSG00000228132 PABIR3 ZFAND2B FYRD1
ZNF689 GTF3C5 ZNF574 MRPL19 ENSG00000257288 HIVEP3 ACADVL NPTN RPL26P33 KIAA2012 SPAG5 MSH5 PRPF40A OR9A1P TMED9 HMGB1P5 AL355300.1 NFIA-AS2 SPRR2C RNF157 CCDC12 LINC00907 ERF MAP4K5 APBB2
KRT17 CREB1 HPD TFR2 ENSG00000254853 AL354892.1 DPYSL2 POLR3F ENSG00000227014 ENSG00000269014 AC005740.4 CYRIB AL132801.1 LEFTY1 MMGT1 TYW2 PGM5P3-AS1 PLRG1 LINC02386 PPFIBP2 SART3 WDR53 KTN1 TTC27 LNCATV
TASOR BTRC GNAL TAF7 SGCB ENSG00000269590 MFN1 ENSG00000273721 B3GAT3 NDUFC1 IL1R1-AS1 FABP5P3 AL133520.1 CTPS1 AL132712.1 TTLL4 EEF1AKMT3 URI1 TLK1 HRAS MARCHF7 TMEM91 PCMTD2 AC092611.2 SYNPR
HIF1AN PPP5D1P VPS54 LOC124904890 ENSG00000280255 ANKRD28 ENSG00000158747 NCALD KDM4C BOP1 CADM2 ENSG00000255231 H1-4 AGTRAP ZNF304 RNA5SP483 CPNE9 AL109659.1 ZKSCAN4 LOC124900562 RPL5P31 AC007834.1 CLK2 TARBP1 LAMC2
WHAMM RAB3IP RNU7-154P FDXR MAN2A1 MYOM2 MCRS1 ENSG00000236255 EYA3 ZNF785 WWP2 PCBP1-AS1 AC108066.1 SLC13A3 FBXO34 ENSG00000228340 CLTA JPH2 CHEK1 COMMD3-BMI1 PPIL2 AIG1 STX16-NPEPL1 LOC105373418 PYGM
CDK7 LMO4 KDSR LRSAM1 VWA5A ATP6V1G2 TULP3 ENSG00000145075 RNF167 EHD3 HHIP LOC100506271 ENSG00000266969 SLIRP-OT1 ZEB1-AS1 RAF1 FAT3 MRPS30 MRPL53P1 CHILL1 DISC1 OR1L3 RHEB FREM1 RELL1
TAGLN3 PSMD8 FOSL2-AS1 AL023806.1 MAP3K12 CLRN1 AC018904.2 MACROH2A1 WNK1 SAE1 LOC100128993 NRXN1 AL020996.1 SNX10 ATAD3A CREM CTDSP1 WDPCP SLC41A3 TIAM2 AC022007.1 MIR5092 IRF3 ENSG00000213644 ZC3HAV1L
ADGRA2 EGF PWWP3A RAB37 SARS1 CAMTA1 NOP16 NT5C3B AC005324.5 C12orf56 ENSG00000269533 RPS6P17 CALM1 RNU6-883P WARS2 AC010680.3 AL031283.3 ATG3 ATP2A2 SALL4 AC124944.1 ENSG00000228175 ENSG00000271680 KCNA7 ENSG00000253631
CCDC191 RBKS AC009806.1 LOC124904795 UACA AC004023.1 AC090155.1 CDK11A PPM1B ENSG00000272556 SMIM5 TRAPPC2 CEACAM20 SYT14 AC025947.1 AC068492.1 LINC01600 CYP24A1 ZNF331 TMCC3 DAGLB ZNF274 CHD1L CCNI TMEM178B
RPS19BP1 PABPC5-AS1 STK38L PRRT4 EPB41L5 ENSG00000186301 AP5Z1 ITGB6 LINC02272 LINC02172 LINC00339 ESYT1 COPB2-DT BSCL2 ZFP36L1 NLRC5 ENSG00000237685 SPATS2L SUDS3 SEC1P RAB18 MTUS1 JRK MEIS1 TACR3
ENSG00000256852 LINC02912 MBNL3 ENSG00000258650 UQCR11 AL365295.1 NASP PSIP1 TPO ENSG00000264914 EIF3FP2 CAMK2D ENKD1 AL162400.2 CCN3 CALHM3 ENSG00000250145 BAHCC1 HIBCH AL359532.1 AC239800.2 ENSG00000233868 KPNA6 POLD1 NDNF
C8orf33 IGLV3-19 LUC7L3 GNG13 MIR26A1 ATF4 SOX9-AS1 IFT70B ARHGEF4 ENSG00000228791 NMNAT1 ENSG00000234397 ENSG00000226510 LOC101927769 SLC16A4 ENSG00000259380 MMADHC ENSG00000213172 MMP17 GCNT3 MAP2K6 ECE1 ENSG00000248807 KRT18P17 PRDX2
KRTAP5-11 MIR3925 CAMK1 ENSG00000271526 RBPJ LINC03036 CABIN1 ANKRD44 MIR942 ATP1B1 ANTKMT TCP10L SAXO2 ZNF79 ENSG00000237352 BMP1 AC026790.1 MED20 ENSG00000243491 HNRNPUL1 PLEC AC009127.1 ZNF417 CFAP119 PDE7A
ENSG00000223624 ENSG00000227992 TAC1 HELQ RPS15AP36 STIM2 EMP1 AL022315.1 MYB MIR449C AC012368.1 ZFP28-DT AC025244.1 LINC01409 H2BC7 HHEX XPNPEP3 BRD7 NR2C1 LOC124900175 PRPF6 NOP35P1 MYBL1 ENSG00000264630 AL137796.1
ENSG00000177337 ENSG00000283339 ALG14 LOC124908064 HERC3 BRAT1 FBXO15 EDC3 LINC02425 LZIC EIF2AK3-DT MAPT PHLDB3 ADIPOR1 IGFLR1 PTAR1 ENSG00000279886 ABCB4 ENSG00000254216 USP3-AS1 ANO3 TSEN34 ZW10 AP001178.1 BCKDHB
OSGEPL1-AS1 ZNF816-ZNF321P ATP13A5 ATP1A2 SH2D3C KLHL32 AC010511.1 RNF34 IMPACT SERTAD1 RN7SL653P ENSG00000227436 OPA1 ADAMTS9 H6PD LRRC20 AL024474.2 ENSG00000234406 KCNK3 ASL SECISBP2 HIP1 ENSG00000276784 ENSG00000187988 TM2D3
TNNT2 DLX2-DT RNF32-DT TRIM16L ZBED5-AS1 ENSG00000232098 RNU6-321P RAD50 KLHL18 STAC SCART1 AL031432.3 ENSG00000278875 AL132765.2 MED13L LINC01874 LINC01005 ENSG00000271190 ENPP7P4 RNF144B KRTAP4-11 HTATSF1 TEX2 RAD51-AS1 OVAAL
ENSG00000230459 SCARNA14 EIF4EBP1 TAOK2 MIR370 SNORA33 ZNF436 ALG6 ENSG00000152926 ENSG00000244245 GNG12-AS1 CAVIN4 ITIH6 TRMT10A PDE8A ENAH ZNF770 KCNAB1 LDLRAD2 PRR13 RAB8B FBXO6 CIP2A SHROOM2 ORC5
MIR6818 ENSG00000261303 ENSG00000251015 ARHGEF10L ETV4 AC092155.1 SEC23IP MT-CO2 NOL4L SMIM30 MYLK2 ENSG00000259481 LCMT1 ENSG00000229560 CCNB2 LIX1L DNAH7 MTHFD2 TEKT3 RN7SL869P BRPF1 ENSG00000229273 ENSG00000276116 RPS6KA2 CA3
IRGQ RPS10P12 DR1 IFT20 GPATCH3 PRKCI MIR3913-1 TAFAZZIN AP001099.1 VRK3 ENSG00000199815 EIF4E3 HYI ENSG00000226970 IGF2BP2 C22orf31 DCUN1D4 MIR3617 AL021393.1 MPHOSPH9 PSMA2 KDM3A PCIF1 BMI1 ZBED3
KIAA1958 IPO11 CUTC CXCL3 EGR1 ITK ENSG00000281760 PPID APOOL WDR70 ENSG00000236008 ZSWIM9 KCTD15 CHSY3 ENSG00000253438 ADAMTSL3 NEK9 NME6 ENSG00000271538 MXRA7 PXYLP1 CAPN1 XPNPEP2 PGR ENSG00000257302
ENSG00000237499 RUFY4 EBNA1BP2 NDUFA8 ENSG00000247735 GAS2 BZW2 CNRIP1 NFIB-AS1 NMRK1 DAPK2 PDGFRB CBX7 CREBRF ZNF221 ENSG00000240163 C1orf122 ENSG00000229582 ZNF511-PRAP1 LOC124900476 ENSG00000236354 KIF2C SLC7A1 RAB11A INTS6
UGDH COL19A1 ALKBH6 ZNF692 AL355297.2 MLECP1 IRAK3 DNAI3 ZNF468 SUCLG1 DNAJC7 AC104118.1 ADD3-AS1 ENSG00000230585 ENSG00000254367 SLC39A14 MTHFS HEPACAM MACO1 CNKSR3 MIR3189 KU-MEL-3 RPL36AP48 CCDC160 TBCA
PISD GRIN2A ENSG00000230682 AC106892.1 GGA1 COX18 ALAD MMP25 INTS9 PRELID3BP5 ENSG00000243085 TNFRSF10B-AS1 NTAN1P3 RNU6ATAC42P FAM111B RCN2 PEX14 CILP RN7SKP16 SDHC APLP2 AL359715.1 DENND4C ALDOC LOC100419624
ENSG00000232101 AP1G1 AC008080.3 JAGN1 AKR1A1 FGF9 TIRAP AP001267.1 DIRC3 RGS5 XPO1 AC127496.4 SHD RNU6-120P FLYWCH1-AS1 MIR3168 DDX20 TRAPPC10 ENSG00000242686 AQR KDM1B IMMP2L AKNAD1 FBXL18 ENSG00000279764
RPL22 FUT8 MLF1-DT PMEPA1 CCNYL7 ITGB1 RPS10P6 S100P RFX2 FAM170B-AS1 LINC00837 AC119868.2 LOC124901405 C11orf68 RIN2 ADGRA1 CYP3A7 ENSG00000276678 NSUN7 RSL24D1 RIOX1 LOC124900410 LEF1-AS1 SNHG8 LOC100422325
PRMT3 TMEM252-DT ENSG00000216519 TARS1 EXOC7 CHST11 FDPS AC025442.1 ZMYM1 LINC00662 PRUNE2 RPE65 SLC19A3 TLN2 RTEL1-TNFRSF6B FANCD2 TTC3 MIF4GD AC131211.1 ZNF706 CLDN2 ZNF284 ATP1B3 CPEB2 RAD9A
RPS14P10 THUMPD3-AS1 BBS7 COA6 ENSG00000225701 RITA1 AL391262.1 GH2 IFI6 MTRR AC113133.1 ZNF524 ATE1 ENSG00000227008 LINC02389 OXCT1 AC011815.1 CLSTN2-AS1 AC245052.1 LLPHP1 TRIP10 GDAP2 PRKAR2B ENSG00000242041 MAP3K7CL
CLDN15 UBL7 CLDN14-AS1 RND3 RER1 CD34 WNT9B ECD CDK5RAP2 FRRS1 PCOLCE C1orf174 ENSG00000224776 LINC02909 ENSG00000257193 FBXL3 AL031651.2 TMCO1 CRHBP PPP1R12C FBXO5 MIR206 ENSG00000255517 DIO1 ENSG00000199927
ENSG00000237118 GARNL3 MAD2L1 SRSF6 ENSG00000236054 LINC01483 SULT6B1 LOC100996437 TARS2 PRG2 DDX25 PLXNA2 OSBP2 VDAC3 CNOT6L ITGB5 ENSG00000188707 LIMS1-AS1 MYCBP2 TMEM171 ZNF800 IGKV1D-43 MECP2 GPLD1 CYSRT1
TCAIM ZNF350 LINC00877 SENP6 LINC01605 RPA2 SFT2D3 CABYRP1 LINC02985 SLC6A13 AC026202.3 GLRX3 KDELR1 TRBV6-1 AC104794.5 HK1 KBTBD8 ENSG00000251445 DLG3 RNA5SP497 ZNF268 SLC2A1 CDC5L ENSG00000206145 ST3GAL5
ATP1A3 TMEM105 ENSG00000281332 ENSG00000245281 CEP41 HINFP CBX4 CCNG2 ENSG00000256351 PINX1 ZKSCAN5 SUOX CYP3A5 MYOG NUDT9 AC114489.1 ENSG00000235493 ATP6V1D NPAT CBX3 NFATC2IP SLC4A3 ENSG00000272994 ENSG00000243225 LOC100422399
PAX3 ZFP64 IL22 MBP OR10A3 SIVA1 CMIP WDR75 ENSG00000226803 SUN1 ENSG00000279180 AC022558.3 LSP1P4 PDZRN4 TFDP2 MIR4512 ENSG00000215838 C1orf50 NSUN3 RNU6-1129P ZSCAN10 RN7SKP43 PLK3 HSPH1 CCDC148
UBR5 BANF1 AL359095.1 TBX15 KLF4 LOC124905166 KCNIP2-AS1 SCFD2 ENSG00000215154 MYL5 ERICH6B ENSG00000260173 TANC1 ENSG00000270861 LINC02202 LINC00667 ENSG00000227110 PLEKHS1 AP3M2 ENSG00000233108 PRAG1 PGM5 ZNF385C DMXL1 LINC01270
TGFB3 KCTD5 RNU7-170P ZNF652 CRELD1 MYADM ARFGEF2 IQGAP2 DIS3L2 ADGRF1 LOC124906380 AC244502.3 AL512649.2 AC010547.2 FUCA2 KIAA0319L ZNF235 LEF1 HSD17B6 DMWD AC010768.2 STX16 CMPK2 AP003419.2 GPR176-DT
LOC124903101 NARS1 METTL2A TNFRSF19 DOHH ENSG00000268643 LGALS8 ABHD2 ST3GAL3 NBEA ENSG00000242151 NPM1 ENSG00000241438 RUNX1T1 ENSG00000283321 ABCA15P PTP4A2 LINC00609 LDHA ENSG00000269580 DTD1 CDK9 VSIG10 TGFBR2 LOC100421343
KRT26 PIK3C3 TOP6BL NUDC TAB2 PRR29 CLDN3 SCAF11 INTS14 PEX2 ZNF185 AC119424.1 TUBGCP5 DTNB ANKRD46 B3GALT5 CCT2 MIR3912 ENSG00000063587 MIR556 SMG7-AS1 ENSG00000225099 ENSG00000248785 MROH8 NTF3
PIK3C2B GPN1 REV1 ENSG00000257135 KIF3B C1orf167 RUFY3 SRGAP1 ENSG00000229090 SCLY ENSG00000260669 FBN1-DT AC051649.1 CST9 SORCS2 LOC105374796 HERC1 AL031848.2 RN7SL738P CA11 SH3TC2 AC106789.1 SPATA7 ASPH ENSG00000214222
CTSA HBS1L PRPSAP1 KCTD16 PTCD1 FAM151B CLIP1 RAP1GAP UBXN8 CRELD2 NAGK UROD MIR486-1 GTF2A2 FAM135A HK2 AC016027.1 SLC3A1 ANO4 NIPSNAP3B PIRAT1 IGDCC3 BCORL1 ENSG00000223803 MAK16
AC104985.1 AARSD1P1 ENSG00000283084 WASF3 TNFRSF1B NRAS SPATA6 JAZF1 IL20RA DNAAF11P1 MIR100HG RRM1 AC091180.3 CDRT4 SH3PXD2B AC019254.2 ENSG00000280321 PRCC ZGPAT ENSG00000255292 POR LCMT1-AS1 KLHL5 LRP3 RNF40
KLK14 AL157931.2 ENSG00000257246 TRAM2-AS1 ENSG00000228453 MIR5591 ENSG00000200741 ZNF639 RNU6-619P ENTR1 CISTR ENSG00000144455 AC104135.1 ENSG00000272827 EDNRA LINC01613 MYO7B ENSG00000271118 ZNF749 ENSG00000243403 TM4SF1-AS1 HSPB6 RNU6-1026P TEX26-AS2 USP6NL
LINC03013 SOD2 PLXND1 QDPR VPS51 LINC02240 SUGP2 ZSCAN30 GTSF1 ENSG00000205622 TBCK CACNA1A AL365330.1 ENSG00000267905 FAIM2 TMEM30A-DT FHAD1 THSD7B CYP46A1 RIOK1 CBLL1 AC010205.1 PAFAH2 ENSG00000224463 THUMPD2
POLG FAM204A ANKRD53 CUL4B LINC02516 C12orf75 DYNC1H1 VEZF1 PTAFR ANKRD36 PSMC2 ENSG00000248717 BCAS3 NLRP2 GFM2 AC131210.1 GPAM MIR4666A C21orf91 TRAM2 C3P1 RNU6-440P CCDC140 MLEC SLC25A32
CDH11 MIR5580 FGFR4 UBE3D KRT18P13 AKR1B1 ACHE SUPT6H LINC00506 DCBLD2 RAB3C ELANE ENSG00000236208 JSRP1 ENSG00000273129 INMT ENSG00000280744 AC078883.2 H4C8 ENSG00000254552 AC090506.1 ENSG00000233304 CLIP4 SRBD1 RABGAP1
AL031599.1 TVP23B CHD3 STAG1 FAM76A UGT3A1 KANK1 NUCB2 MRPS30-DT LOC105372165 ENY2 IGKV1D-8 ANKRD9 RNF20 AC068389.1 PRKACB ENSG00000275130 TCP11L2 ATP6AP2 USF1 RASSF4 C11orf98 AL162311.3 COPS5 ANXA5
ISG20L2 ZNG1E KATNBL1 MBNL1 GUSB PGAM1P11 CDH20 ANKRD26 CDCA7 MORC2 TMPOP2 ENSG00000174840 GLYR1 VPS37A XKR7 AL357314.1 CSF3R RCC1 ZNF613 BCAS1 DBP F7 OSM BMPR1A WASF1
C7orf25 RNASET2 CTBP1-AS HNRNPH1 TSSK4 AKAP11 AP001025.1 ANKRD17-DT AC017002.1 NBEAL1 PURG SLC46A3 DNAJC4 HSD11B1-AS1 ENSG00000259367 EIF3H ENSG00000272894 ZBED3-AS1 KAZN PCGF3 ENSG00000213987 C8orf48 RBFADN AC090907.1 ENSG00000115239
PSMC6 ATRNL1 AC022098.2 FGF8 HOOK3 AC073626.1 CLN8 ALG2 ENSG00000258493 PTMS GTSCR1 ZNF649-AS1 ENSG00000244879 Z97205.2 PTPN13 ENSG00000259242 WDR48 AP2M1 MAP3K7 MIR23B LOC124903567 FLVCR1-DT LIMK2 H2BC17 ENSG00000277602
ABCG1 ANK1 SLC25A37 SLC38A2-AS1 SLC44A2 LOC102723670 TBCD NPR3 AL136439.1 HNRNPD MIR199B FOXD4 AL354707.1 LOC105369329 ENSG00000243675 ENSG00000120709 ENSG00000279259 YPEL3 RNU6-1009P SPNS1 AC022558.1 ANXA1 COL22A1 ENSG00000280042 DENND4B
TMEM218 KRT78 PDE5A CARHSP1-DT MIR4435-2HG INSM2 AC096736.1 POU2AF1 RN7SL672P COA1 ENSG00000265342 IL1R2 NRBP1 AC022916.1 SF3B5 ZBTB38 ENSG00000264345 VASP RPS11 MTERF2 COQ10A PFPLP LCA5 FBXO30 DCAKD
MRPL55 G3BP2 PRR7 ENSG00000232015 ENSG00000267678 SPACA5 UNC13D CFL1P1 MYOCD TIAL1 AKNA ZNF277 MYO1C RNY1P7 ACP1 EXOC6B ENSG00000258892 IGHV4-30-2 BEX2 FLCN GALNT10 KRT8P25 PDZRN3 HEY1 SLC23A3
ENSG00000229473 TG AL139383.1 UQCC6 TMA16 ENSG00000231154 DPPA3P10 CDC25C HECTD3 CLINT1 CORO7-PAM16 AL392089.1 DUSP14 ENSG00000258017 ZNF107 LOC105376944 CERKL ENSG00000264116 AL132796.2 SDK1-AS1 KRIT1 PALM2 PARM1-AS1 JPT2 ENSG00000259953
ENSG00000254140 POLR3A DPH3 ENSG00000279464 ENSG00000279525 BCLAF1 ENSG00000260746 LINC02072 LRRC9 LRRC45 RPL21P92 LINC01555 PITX3 FAM107B TIMM10 TEN1 CLGN TRIM41 LOC127814295 ENSG00000234983 SHF SQSTM1 NKD1 DUOX2 DNAJC27
TRIM32 ZNF358 AC012676.1 LINC01479 ISL1 ORC3 FAM41C FAAP100 RPS6 NEK2-DT HIP1R NOL9 LOC124908058 CRYBG3 SNORA74 GPC1 ENSG00000263293 NIBAN2 H1-9P MKLN1 SLC2A8 ENSG00000224671 RUNDC1 DNAL1 ENSG00000197943
PCAT4 KCNMB4 GPR176 AC003092.2 PLAT SGIP1 ENSG00000230237 ENSG00000236180 ENSG00000259786 MIR2113HG SRGAP2 ENSG00000272134 EHD2 ENSG00000215448 PHF3 RNU6-92P ACP2 ENSG00000124224 CABP4 ENSG00000235410 NFIL3 ZNRF2 AFG1L RPL7A CHCHD6
AP1AR AFP ENSG00000259348 AC133634.1 HS2ST1 BMF ACAD10 GPRC5A COPS3 FYTTD1 NYAP2 AC068418.1 ENSG00000233537 AC090589.2 RNA5SP335 DOCK9 VAMP4 RTL3 PGM5-AS1 LIFR-AS1 CPEB1 BASP1 SNORA66 MAP2K5-DT FBL
LOC105372058 ENSG00000214888 ZAR1L ZNF652-AS1 SNRNP40 SLU7 BANCR RAB1B ENSG00000253633 HSPA8 KHK HYCC2 ENSG00000225136 GBA1 AUTS2 TPX2 SCYL2 DPH5 ZFC3H1 ISG20 ENSG00000259826 RAB3B EXOC3L4 LOC124900333 ATPSCKMT
DMTF1 ANKRD17 AC011468.5 COX10 CCDC106 LOC101927609 AC013480.1 ZNF230 KCNC2 RGS10 AL157888.1 AC006064.1 RHBDD1 CALY AL049536.1 RPL6P29 ASAP3 ENSG00000224256 IQCB1 ENSG00000176933 MTRES1P1 CDON AC091544.5 DMAP1 ZNF407
SSH1 C19orf47 PECAM1 GFPT1 ACO2P1 NBR2 AC010980.1 RPS21P7 RN7SL481P CYP27B1 ENSG00000237085 IGDCC4 WDR55 APTR LOC124902860 LOC100128079 AC073288.2 ZNF614 CLDN12 CARD9 MAP4 STYXL2 ENSG00000277967 CFAP43 RAPGEF3
CPD SIPA1L1 EXO5 TXNDC2 PLEKHA2 DAB2 MT-ND1 MGRN1 LOXL1 PDE6A ARHGAP17 COPB2 ZNF101 RIMS1 SLC1A2 FMO11P ENSG00000270177 KANK4 ENSG00000267082 TGFA-IT1 DNAAF3 NOCT XPA A1BG DUSP16
SEMA3D DNAJB4 AC113189.3 ZNF688 KRCC1 MEF2C ENSG00000227227 ALOX5AP MRPL21 ENSG00000271315 CCT6A DTD1-AS1 LOC124904116 SNX12 AL022724.2 BIRC6 GATD1 CSHL1 ITPR2 ENSG00000227969 IFFO1 HRCT1 DUSP15 MIMS1 MTHFD1
ZHX3 ZBTB44-DT ENSG00000244265 PRCD MCMBP RNF187 UQCRH CPLANE1 ENSG00000283265 NLRP4 RN7SKP187 ZNF692-DT ENSG00000245750 PRR9 AC007249.1 AC138360.1 WDR13 BMP2K AC009509.2 RNA5SP451 CHI3L2 EIF1 RBM42 MIR4299 AC005614.1
ENSG00000260892 ATP8A2 AL513327.3 PGAP3 B9D1 RCN1 RPL34P30 AP001007.3 NAA50 ITGB8 TBC1D25 GTF2A1-AS1 PROM1 KLHL7 PSMB4 RTTN CFAP20DC CDC50A ENSG00000239995 ENSG00000231808 LCA5L ZNF704 DGKZ ENSG00000249887 AP2B1
SUGT1-DT SLAIN1 UBE2L6 FRG2C TALDO1 SNX15 CHRNA9 GNG5 GPAT3 VPS13D HIPK1-AS1 ENSG00000280420 AC092810.3 SFTA1P RN7SKP21 NEK6 ENSG00000234446 MAN2A2 SNORA7A RBM25 ENSG00000219532 ACAD8 PARM1 KNTC1 DOCK8
SYPL1 KCNG4 PLEKHB2 PCP4 AC011374.1 ENSG00000254842 QRICH1 ADK ENSG00000257139 ENSG00000229694 TMEM178A UBOX5 ATG9B AMIGO2 TUB SRPRB ZCCHC2 AC069234.2 TRPT1 LOC100420127 GGCX PRKCE RASGRP3 Z97653.1 AL451085.1
SLC35A5 U2SURP-AS1 LINC01192 NFIB RBM8A PMEL LUC7L2 ATP5MC3 ANKS3 XPNPEP1 ENSG00000272154 TUFM BRD9 TRIM28 MT-TR HDGF SPAG17 ENSG00000276362 PKN1 GHDC SCAT1 DGCR11 RHOF AL392046.1 MADD
AC243960.3 AC100791.3 RORA AC015726.1 ENSG00000225125 PSMC3IP ZNF271P EID2 WIPF3 ADHFE1 DERL2 PERM1 LIPT2-AS1 LINC01303 RTN2 OLA1 OR5G1P AL035420.2 OVOL3 ENSG00000257342 AC006058.3 TBP SYNE2 COL5A1 ENSG00000242488
VCL APP BIN3 LINC02987 CCDC47 CDH8 CLASP2 ENSG00000232608 LINC01276 ENSG00000227379 IL4I1 MTA1 RIDA AC012645.4 DDX5 TIMELESS MAF1 RNU6-1248P LOC124900204 SMARCA5 TNFAIP8 MAZ AL451064.1 OPRK1 MYO1E
MARK4 GTF3C1 OSBPL10 USP22 RPL18P8 RNF11 STARD4-AS1 DYNLL1 RNF13 PSD AAAS HAVCR1 ZNF490 ENSG00000248652 ENSG00000228801 ROCK1P1 PJA2 RNFT1-DT MIR6877 ANXA2 CEP164 UBE2G2 ISY1-RAB43 SSX2IP F3
CCDC141 CCNL1 LENG8 ADAMTS9-AS1 CHD7 TBC1D16 PARAIL SMYD1 RFC3 FSTL5 DGLUCY MPP3 RNA5SP152 CHKB-CPT1B PHF12 KCNIP2 AC087190.1 CPSF1 BICD1 BLTP2 AL133410.1 WDFY3 MAP3K13 AC009720.1 ASF1A
ENSG00000272645 HNRNPDL STIL ENSG00000255365 MICOS10 ENSG00000272677 LINC02028 NOTCH2 RELA GCNT1 APTX ENSG00000236056 ENSG00000239985 RBMS1 SLC4A1AP MYO1A TRIM46 MMP14 UBN2 ITGB2 AGO4 ZMYM4-AS1 PUM3 THRB EFCAB10-AS1
CYCSP56 RAET1K DAD1 ENSG00000224367 EEF1A1P23 EDEM1 AC125257.2 MRPL9 MDC1 MIR216A ENSG00000258790 LOC105369885 AC243967.3 HADHA ENSG00000242073 CHCHD2P11 LINC03146 SPSB4 UTS2B LINC00689 LOC124904072 IL16 ARHGAP25 OR10AE3P MIR548G
PALS2 ATP5PF C1GALT1P3 AC016590.2 LRRC34 LOC105375971 FOXRED1 RNA5SP95 ENSG00000273903 TATDN1 AC103858.2 CDH22 NBAS RNU6-195P ENSG00000229992 ENSG00000225422 AKAP19 BCAT2 ENSG00000277500 RPS15AP11 WDR47 NDC80 C10orf143 ENSG00000267604 ENSG00000235647
GALNT11 Z93930.2 PNKP ENSG00000250826 ENSG00000253630 AL358472.3 ENSG00000278902 LOC107984948 ENSG00000225328 AC009053.2 ZNF780A SNORA74A FLT3LG S1PR1 AL121944.1 ENSG00000281593 PIBF1 LYPD5 FIGN ENSG00000225813 DMPK SOCS7 MCF2L CGN CIT
ENSG00000260101 AC007423.1 NCOA1 TRIP12 AC024560.1 TRMO ANKRD6 ENSG00000268163 TPCN1 INSM1 NLGN1 KLHL41 P3H1 ENSG00000251396 ZNF397 PPFIA3 RNU6-1339P LOC124902338 PTBP2 CRIP2 STT3A CCDC159 IGFL2-AS1 DHX37 ENSG00000255508
VTCN1 RPS6KB1 CIBAR1-DT TNK2 RUNX3 FBN1 ENSG00000227711 MEPCE ENSG00000233609 ELP6 RNU6-601P GNG2 AC008982.2 ENSG00000233723 ENSG00000279913 TXLNB ENSG00000278918 ENSG00000250684 BCL9 LINC02941 CEP162 SH2D5 RPGRIP1L FOXN2 ATXN2L
ENSG00000242960 ENSG00000250914 C3orf38 TARID ENSG00000232786 ENSG00000282852 WWTR1-AS1 OTX1 RETREG2 MDGA1 ENSG00000282988 HBZ ENSG00000239911 CCM2L ENSG00000255198 SLC1A4 PAXBP1-AS1 PIH1D2 PRMT5-DT RPL21 LIN54 TMOD3 SESN2 DOK2 ZNF286B
MIR1286 PRKAB1 ERC1 ERICH1 AL390763.1 AC109464.2 RPL32P27 GRM1 RNU6-949P RRAS2 ACTG1 UTRN LOC124901521 PPFIA2-AS1 ENSG00000280331 SPAG6 GPATCH2L PABPC3 IRF2BP2 IST1 EIF3L ENSG00000279771 RPS2P35 DNAI4 STX5-DT
OTX2-AS1 FRG1HP UBXN4 KCNH2 LRRK2 MED6 ENSG00000279086 LINC00917 ENSG00000267121 RNA5SP94 PDCD11 LINC01524 ATPAF1 ARSI JADE1 MB MIR4325 CHSY1 AC124067.1 SMARCA2 GSTM5 GMEB2 ENSG00000282943 NDUFAF4 AC004839.2
SRSF11 CAST PHLPP2 NFASC ATF3 DDR2 PON1 ENSG00000229816 AC135050.4 RNU6-1159P HSD11B1L AP001604.1 ADPGK-AS1 EXOC2 FKBP1A PTPRQ TPBG IKBKB-DT PBX1-AS1 AC106028.2 SIN3B ADGB EFHD2 DENND2D ENSG00000226055
HSD17B7P2 SLCO3A1 DPP10 DGKA EVL IRS1 CAV3 LRRC1 THSD4 RASSF8-AS1 ENSG00000225914 PSMB7 AP001267.2 FTSJ1 RHBDF1 PATL2 COTL1 IGF2BP3 AC108863.2 SEPHS1 DAAM1 TRAF4 ALDH3A2 SLC28A1 SNORA75
KRTAP9-6 PIGN GAS7 MATN1 MSH2-OT1 RNA5SP115 ENSG00000240338 AC020922.4 SLC2A14 ESYT3 KIAA0040 KDM5B EPN2 ZNF155 ENSG00000275294 ELAVL3 ENSG00000228146 ENSG00000248138 RPL7AP47 LEO1 CNOT12 AL354977.2 AP003900.1 LEMD2 MUTYH
